# Reduced fetal movement

Organism: Homo sapiens
Source: DisGeNET, all sources
Class: Finding

Score 0.3 or more (1):
BICD2

Score 0.1 to 0.3 (168):
AARS1, ACTA1, BIN1, ASCL1, ATP6V1A, CACNA1A, CACNA1B, CHAT, CHRNE, CHRNG, CLTC, CNTN1, COL6A1, COL6A2, COL6A3, COL12A1, COL13A1, COX15, CTBP1, DDX3X, DHCR7, DNM1, DMPK, DNA2, DNM2,
EEF1A2, ERBB3, ERCC5, FGF12, FGFR3, FLII, GABRB2, GABRG2, GBA1, GBE1, GFPT1, GNAS, GRIN2D, IGHMBP2, SNHG14, ITGA7, KCNA2, KCNB1, KCNQ1, LETM1, LMNA, MPZ, MTM1, MYCN, MYF6,
MYH3, MYH7, MYL1, MYL2, MYO9A, NDN, NEB, NTRK2, NUP88, PEX1, PLOD1, PMM2, EXOSC9, PPM1B, PPP3CA, PEX19, RAPSN, RET, RYR1, SCN3A, SCN8A, SLC1A2, SLC3A1, SLC18A3, SLC25A1,
SMN1, SNAP25, SNRPN, STXBP1, VAMP1, TBX2, TPM2, TPM3, UBA1, WHCR, NSD2, NELFA, YWHAG, MKRN3, USP7, AP3B2, PEX3, CNTNAP1, SYNGAP1, SYNJ1, HERC2, PHOX2B, PIGQ, HACD1, TRIP4,
PREPL, KMT2B, DNM1L, TSFM, MKRN3-AS1, ZMPSTE24, TRAIP, KLHL41, DEAF1, RAI1, CPLX1, CNKSR2, TRAK1, IQSEC2, SZT2, SYNE1, ADNP, NPAP1, PARS2, NECAP1, PHGDH, CYFIP2, GPKOW, GMPPB, PSAT1,
ASCC1, CCDC174, ACTL6B, WWOX, MAP3K20, FGFRL1, MAGEL2, ZC4H2, LMOD3, SELENON, ADGRG6, PRUNE1, TRPV4, SLC25A19, SLC5A7, MTMR14, ARV1, ALG8, ALG9, CAMKMT, UBA5, DHDDS, TRIM8, MEGF10, SLC25A26,
NUS1, SYT2, KLHL40, B3GLCT, PWAR1, VPS13B, AFG2A, SLC13A5, WDR62, SNORD115-1, GLDN, HCN1, AGRN, MYMK, CRPPA, PWRN1, SNORD116-1, ZBTB42

UMLS: C0235659
